GO term: protein-cysteine S-myristoyltransferase activity
Species: Bos taurus
Database: Gene Ontology annotations
Description: Catalysis of the transfer of a myristoyl (systematic name, tetradecanoyl) group to a sulfur atom on a cysteine residue of a protein molecule in the reaction: tetradecanoyl-CoA + L-cysteinyl-[protein] = CoA + S-tetradecanoyl-L-cysteinyl-[protein].
Identifier: GO:0019705
Parent terms: is a myristoyltransferase activity; is a protein-cysteine S-acyltransferase activity
Aspect: molecular function
Evidence codes: IEA electronic annotation; ISS sequence or structural similarity

Genes annotated directly (2):
- ZDHHC2 (zinc finger DHHC-type palmitoyltransferase 2): enables, IEA
- ZDHHC20 (zinc finger DHHC-type palmitoyltransferase 20): enables, ISS; IEA
